Heparan Sulfate Proteoglycans
Homo sapiens, Harmonizome dataset CTD Gene-Chemical Interactions

Link: http://ctdbase.org/detail.go?type=chem&acc=D019812
Set type: chemical
Association: gene-chemical associations by manual literature curation
Measurement: association by literature curation

Genes (9):
FGFR4, CXCR2, FGF1, TNFSF11, ANOS1, FGFR1, FGF2, CXCL1, PAK1
